GO term: MLL1/2 complex
Species: Macaca mulatta
Database: Gene Ontology annotations
Description: A protein complex that can methylate lysine-4 of histone H3, and which contains either of the protein subunits MLL1 or MLL2 in human, or equivalent in other species.
Identifier: GO:0044665
Synonyms: Trx-containing complex
Parent terms: is a histone methyltransferase complex
Child terms with annotated genes: MLL1 complex (30)
Aspect: cellular component
Evidence codes: IBA biological aspect of ancestor; IEA electronic annotation

Genes annotated directly (1):
- MEN1 (menin 1): part of, IBA; IEA

Genes annotated directly: part of, IEA (8):
- ASH2L (ASH2 like, histone lysine methyltransferase complex subunit)
- DPY30 (dpy-30 histone methyltransferase complex regulatory subunit)
- HCFC1 (host cell factor C1)
- HCFC2 (host cell factor C2)
- KMT2A (lysine methyltransferase 2A)
- KMT2B (lysine methyltransferase 2B)
- RBBP5 (RB binding protein 5, histone lysine methyltransferase complex subunit)
- WDR5 (WD repeat domain 5)

Further genes annotated to more specific terms (22):
BACC1, CHD8, E2F6, INO80C, KANSL1, KAT8, LAS1L, MAX, MCRS1, MGA, PELP1, PHF20, PRPF31, RNF2, RUVBL1, RUVBL2, SENP3, TAF1, TAF4, TAF6, TAF7, TEX10
